# RNA exonuclease activity (GO:0004532)

Organism: Homo sapiens
Source: miEAA, GO Annotations indirect mature

microRNAs (235):
hsa-miR-6736-5p, hsa-miR-374c-3p, hsa-miR-6884-5p, hsa-miR-665, hsa-miR-5586-3p, hsa-miR-1827, hsa-miR-1276, hsa-miR-6791-3p, hsa-miR-4252, hsa-miR-9-5p, hsa-miR-31-5p, hsa-miR-564, hsa-miR-4701-3p, hsa-miR-6077, hsa-miR-3667-5p, hsa-miR-4736, hsa-miR-3188, hsa-miR-550a-5p, hsa-miR-575, hsa-miR-766-3p, hsa-miR-1285-3p, hsa-miR-6780a-5p, hsa-miR-219b-3p, hsa-miR-890, hsa-miR-372-5p,
hsa-miR-4729, hsa-miR-4753-5p, hsa-miR-1307-3p, hsa-miR-6776-5p, hsa-miR-4645-3p, hsa-miR-155-5p, hsa-miR-6858-3p, hsa-miR-6086, hsa-miR-6771-3p, hsa-miR-6785-5p, hsa-miR-6511a-5p, hsa-miR-214-5p, hsa-miR-4433a-3p, hsa-miR-3614-5p, hsa-miR-3929, hsa-miR-5699-3p, hsa-miR-186-5p, hsa-miR-1299, hsa-miR-5692a, hsa-miR-106b-5p, hsa-miR-6811-3p, hsa-miR-4684-5p, hsa-miR-183-5p, hsa-miR-6787-3p, hsa-miR-4437,
hsa-miR-6741-3p, hsa-miR-19a-3p, hsa-miR-6070, hsa-miR-302f, hsa-miR-4537, hsa-miR-20b-5p, hsa-miR-1238-5p, hsa-miR-1271-5p, hsa-miR-889-3p, hsa-miR-3611, hsa-miR-1270, hsa-miR-96-5p, hsa-miR-24-3p, hsa-miR-620, hsa-miR-612, hsa-miR-4695-5p, hsa-miR-4786-5p, hsa-miR-6779-5p, hsa-miR-4695-3p, hsa-miR-3922-5p, hsa-miR-4717-3p, hsa-miR-7106-5p, hsa-miR-6827-3p, hsa-miR-1-3p, hsa-miR-20a-5p,
hsa-miR-4478, hsa-miR-891a-3p, hsa-miR-1238-3p, hsa-miR-4676-5p, hsa-miR-30c-1-3p, hsa-miR-2467-3p, hsa-miR-515-5p, hsa-miR-335-5p, hsa-miR-7151-3p, hsa-miR-3163, hsa-miR-30a-3p, hsa-miR-4421, hsa-miR-1262, hsa-miR-887-5p, hsa-miR-6861-5p, hsa-miR-1281, hsa-miR-29c-3p, hsa-miR-4768-3p, hsa-miR-1273h-5p, hsa-miR-6788-5p, hsa-miR-4257, hsa-miR-5690, hsa-miR-7977, hsa-miR-6715a-3p, hsa-miR-10a-5p,
hsa-miR-7-5p, hsa-miR-1279, hsa-miR-613, hsa-miR-23b-3p, hsa-miR-182-5p, hsa-miR-4797-5p, hsa-miR-942-3p, hsa-miR-129-5p, hsa-miR-3612, hsa-miR-516b-5p, hsa-miR-548as-3p, hsa-miR-149-3p, hsa-miR-4320, hsa-miR-34b-3p, hsa-miR-3689c, hsa-miR-5189-5p, hsa-miR-342-3p, hsa-miR-3689b-3p, hsa-miR-5186, hsa-miR-371b-5p, hsa-miR-670-3p, hsa-miR-17-5p, hsa-miR-3146, hsa-miR-23c, hsa-miR-339-5p,
hsa-miR-4638-5p, hsa-miR-4728-5p, hsa-miR-1304-3p, hsa-miR-6742-3p, hsa-miR-548c-3p, hsa-miR-23a-3p, hsa-miR-6860, hsa-miR-5193, hsa-miR-6715b-3p, hsa-miR-4785, hsa-miR-4481, hsa-miR-7705, hsa-miR-550b-2-5p, hsa-miR-6829-3p, hsa-miR-6767-3p, hsa-miR-4758-5p, hsa-miR-4284, hsa-miR-3187-5p, hsa-miR-3675-3p, hsa-miR-373-5p, hsa-miR-30c-2-3p, hsa-miR-6128, hsa-miR-194-3p, hsa-miR-6883-5p, hsa-miR-508-5p,
hsa-miR-519d-3p, hsa-miR-193b-3p, hsa-miR-378g, hsa-miR-4683, hsa-miR-373-3p, hsa-miR-6849-3p, hsa-miR-3194-5p, hsa-miR-4772-3p, hsa-miR-550a-3-5p, hsa-miR-599, hsa-miR-6512-3p, hsa-miR-6746-5p, hsa-miR-6823-5p, hsa-miR-8485, hsa-miR-10b-5p, hsa-miR-630, hsa-miR-939-3p, hsa-miR-4480, hsa-miR-196a-3p, hsa-miR-340-3p, hsa-miR-6771-5p, hsa-miR-4779, hsa-miR-4485-5p, hsa-miR-652-5p, hsa-miR-410-3p,
hsa-miR-4778-5p, hsa-miR-371a-5p, hsa-miR-616-5p, hsa-miR-4725-5p, hsa-miR-383-3p, hsa-miR-6840-3p, hsa-miR-4763-3p, hsa-miR-206, hsa-miR-3174, hsa-miR-4745-5p, hsa-miR-6720-5p, hsa-miR-6799-5p, hsa-miR-7150, hsa-miR-769-5p, hsa-miR-1910-3p, hsa-miR-19b-3p, hsa-miR-15a-3p, hsa-miR-484, hsa-miR-6890-3p, hsa-miR-1244, hsa-miR-30b-3p, hsa-miR-136-5p, hsa-miR-650, hsa-miR-1207-5p, hsa-miR-1271-3p,
hsa-miR-6516-5p, hsa-miR-4782-5p, hsa-miR-4738-3p, hsa-miR-541-5p, hsa-miR-130a-5p, hsa-miR-455-3p, hsa-miR-3689a-3p, hsa-miR-4674, hsa-miR-1227-3p, hsa-miR-5706, hsa-miR-6514-3p, hsa-miR-6499-3p, hsa-miR-3190-3p, hsa-miR-4314, hsa-miR-377-5p, hsa-miR-222-3p, hsa-miR-5693, hsa-miR-7160-5p, hsa-miR-16-5p, hsa-miR-4649-3p, hsa-miR-621, hsa-miR-30a-5p, hsa-miR-485-5p, hsa-miR-382-5p, hsa-miR-542-3p,
hsa-miR-661, hsa-miR-1257, hsa-miR-4312, hsa-miR-92a-3p, hsa-miR-4266, hsa-miR-93-5p, hsa-miR-130b-3p, hsa-miR-519e-5p, hsa-miR-759, hsa-miR-6500-3p
